# negative regulation of matrix metallopeptidase secretion (GO:1904465)

Organism: Homo sapiens
Source: miEAA, GO Annotations mature

microRNAs (7):
hsa-miR-146a-5p hsa-miR-199a-3p hsa-miR-199b-3p hsa-miR-19a-3p hsa-miR-19b-3p hsa-miR-29b-3p hsa-miR-766-3p
